# chemical compound accumulation: abnormal (alpha-amino acid) (part 3 of 7)

Organism: Saccharomyces cerevisiae S288C
Source: Saccharomyces Genome Database phenotype annotations

Genes whose perturbation gives this phenotype, continued:
- UNG1: null, systematic mutation set, Significantly altered free amino acid profile (X^2- test p < 0.01), showing 1 simultaneous amino aci PMID:27693354
- YOR082C: null, systematic mutation set, Significantly altered free amino acid profile (X^2- test p < 0.01), showing 1 simultaneous amino aci PMID:27693354
- VIP1: null, systematic mutation set, Significantly altered free amino acid profile (X^2- test adjusted p < 0.01), showing 5 simultaneous  PMID:27693354
- GLN3: null, systematic mutation set, Significantly altered free amino acid profile (X^2- test adjusted p < 0.01), showing 4 simultaneous  PMID:27693354
- MRPL7: null, systematic mutation set, Significantly altered free amino acid profile (X^2- test adjusted p < 0.01), showing 3 simultaneous  PMID:27693354
- SHU2: null, systematic mutation set, Significantly altered free amino acid profile (X^2- test p < 0.01) PMID:27693354
- DEP1: null, systematic mutation set, Significantly altered free amino acid profile (X^2- test p < 0.01) PMID:27693354
- YCL021W-A: null, systematic mutation set, Significantly altered free amino acid profile (X^2- test adjusted p < 0.01), showing 3 simultaneous  PMID:27693354
- CIN5: null, systematic mutation set, Significantly altered free amino acid profile (X^2- test adjusted p < 0.01), showing 2 simultaneous  PMID:27693354
- ISU1: null, systematic mutation set, Significantly altered free amino acid profile (X^2- test adjusted p < 0.01), showing 2 simultaneous  PMID:27693354
- COA4 (Coa4p): null, systematic mutation set, Significantly altered free amino acid profile (X^2- test adjusted p < 0.01), showing 2 simultaneous  PMID:27693354
- MSS18: null, systematic mutation set, Significantly altered free amino acid profile (X^2- test p < 0.01) PMID:27693354
- YOR053W: null, systematic mutation set, Significantly altered free amino acid profile (X^2- test adjusted p < 0.01), showing 3 simultaneous  PMID:27693354
- TRK1: null, systematic mutation set, Significantly altered free amino acid profile (X^2- test p < 0.01) PMID:27693354
- RPS27B: null, systematic mutation set, Significantly altered free amino acid profile (X^2- test adjusted p < 0.01), showing 6 simultaneous  PMID:27693354
- RML2: null, systematic mutation set, Significantly altered free amino acid profile (X^2- test adjusted p < 0.01), showing 2 simultaneous  PMID:27693354
- ATX1: null, systematic mutation set, Significantly altered free amino acid profile (X^2- test p < 0.01) PMID:27693354
- ACB1: null, systematic mutation set, Significantly altered free amino acid profile (X^2- test p < 0.01) PMID:27693354
- TFB5: null, systematic mutation set, Significantly altered free amino acid profile (X^2- test p < 0.01) PMID:27693354
- EFG1 (Efg1p): null, systematic mutation set, Significantly altered free amino acid profile (X^2- test adjusted p < 0.01), showing 3 simultaneous  PMID:27693354
- RMD9: null, systematic mutation set, Significantly altered free amino acid profile (X^2- test p < 0.01) PMID:27693354
- ATP14: null, systematic mutation set, Significantly altered free amino acid profile (X^2- test p < 0.01) PMID:27693354
- DSE4: null, systematic mutation set, Significantly altered free amino acid profile (X^2- test p < 0.01), showing 1 simultaneous amino aci PMID:27693354
- SBE2: null, systematic mutation set, Significantly altered free amino acid profile (X^2- test adjusted p < 0.01), showing 2 simultaneous  PMID:27693354
- ATP10: null, systematic mutation set, Significantly altered free amino acid profile (X^2- test p < 0.01), showing 1 simultaneous amino aci PMID:27693354
- DRS2: null, systematic mutation set, Significantly altered free amino acid profile (X^2- test p < 0.01) PMID:27693354
- OPI9 (Dubious open reading frame; unlikely to encode a functional protein, based on available experimental and comparative sequence data; partially overlaps the verified ORF VRP1/YLR337C): null, systematic mutation set, Significantly altered free amino acid profile (X^2- test p < 0.01), showing 1 simultaneous amino aci PMID:27693354
- RRD1: null, systematic mutation set, Significantly altered free amino acid profile (X^2- test p < 0.01), showing 1 simultaneous amino aci PMID:27693354
- SAC3: null, systematic mutation set, Significantly altered free amino acid profile (X^2- test p < 0.01) PMID:27693354
- ATP25: null, systematic mutation set, Significantly altered free amino acid profile (X^2- test adjusted p < 0.01), showing 4 simultaneous  PMID:27693354
- ATG42: null, systematic mutation set, Significantly altered free amino acid profile (X^2- test p < 0.01) PMID:27693354
- AHT1: null, systematic mutation set, Significantly altered free amino acid profile (X^2- test p < 0.01) PMID:27693354
- ALG8: null, systematic mutation set, Significantly altered free amino acid profile (X^2- test p < 0.01), showing 1 simultaneous amino aci PMID:27693354
- ATG29: null, systematic mutation set, Significantly altered free amino acid profile (X^2- test p < 0.01), showing 1 simultaneous amino aci PMID:27693354
- SKY1 (serine/threonine protein kinase SKY1): null, systematic mutation set, Significantly altered free amino acid profile (X^2- test adjusted p < 0.01), showing 2 simultaneous  PMID:27693354
- MDM36: null, systematic mutation set, Significantly altered free amino acid profile (X^2- test adjusted p < 0.01), showing 3 simultaneous  PMID:27693354
- NUP120: null, systematic mutation set, Significantly altered free amino acid profile (X^2- test adjusted p < 0.01), showing 2 simultaneous  PMID:27693354
- ATG5: null, systematic mutation set, Significantly altered free amino acid profile (X^2- test p < 0.01), showing 1 simultaneous amino aci PMID:27693354
- SEA4: null, systematic mutation set, Significantly altered free amino acid profile (X^2- test p < 0.01), showing 1 simultaneous amino aci PMID:27693354
- SPT10: null, systematic mutation set, Significantly altered free amino acid profile (X^2- test adjusted p < 0.01), showing 10 simultaneous PMID:27693354
- YNL184C (uncharacterized protein): null, systematic mutation set, Significantly altered free amino acid profile (X^2- test adjusted p < 0.01), showing 2 simultaneous  PMID:27693354
- SPO19: null, systematic mutation set, Significantly altered free amino acid profile (X^2- test adjusted p < 0.01), showing 3 simultaneous  PMID:27693354
- ATP12: null, systematic mutation set, Significantly altered free amino acid profile (X^2- test adjusted p < 0.01), showing 2 simultaneous  PMID:27693354
- GCN1: null, systematic mutation set, Significantly altered free amino acid profile (X^2- test p < 0.01) PMID:27693354
- DFG16: null, systematic mutation set, Significantly altered free amino acid profile (X^2- test p < 0.01), showing 1 simultaneous amino aci PMID:27693354
- LTV1 (ribosome biogenesis protein LTV1): null, systematic mutation set, Significantly altered free amino acid profile (X^2- test adjusted p < 0.01), showing 7 simultaneous  PMID:27693354
- MZM1: null, systematic mutation set, Significantly altered free amino acid profile (X^2- test p < 0.01) PMID:27693354
- SRS2: null, systematic mutation set, Significantly altered free amino acid profile (X^2- test adjusted p < 0.01), showing 2 simultaneous  PMID:27693354
- RSR1: null, systematic mutation set, Significantly altered free amino acid profile (X^2- test adjusted p < 0.01), showing 2 simultaneous  PMID:27693354
- TSR2: null, systematic mutation set, Significantly altered free amino acid profile (X^2- test adjusted p < 0.01), showing 4 simultaneous  PMID:27693354
- SUS1 (Sus1p): null, systematic mutation set, Significantly altered free amino acid profile (X^2- test adjusted p < 0.01), showing 2 simultaneous  PMID:27693354
- MRH4: null, systematic mutation set, Significantly altered free amino acid profile (X^2- test p < 0.01), showing 1 simultaneous amino aci PMID:27693354
- GLT1 (glutamate synthase (NADH)): null, systematic mutation set, Significantly altered free amino acid profile (X^2- test adjusted p < 0.01), showing 3 simultaneous  PMID:27693354
- SDH5: null, systematic mutation set, Significantly altered free amino acid profile (X^2- test adjusted p < 0.01), showing 3 simultaneous  PMID:27693354
- ERV15 (Erv15p): null, systematic mutation set, Significantly altered free amino acid profile (X^2- test adjusted p < 0.01), showing 2 simultaneous  PMID:27693354
- DST1: null, systematic mutation set, Significantly altered free amino acid profile (X^2- test p < 0.01) PMID:27693354
- YCR095W-A: null, systematic mutation set, Significantly altered free amino acid profile (X^2- test p < 0.01) PMID:27693354
- RPL24A: null, systematic mutation set, Significantly altered free amino acid profile (X^2- test adjusted p < 0.01), showing 2 simultaneous  PMID:27693354
- RPB9: null, systematic mutation set, Significantly altered free amino acid profile (X^2- test p < 0.01) PMID:27693354
- IRC19: null, systematic mutation set, Significantly altered free amino acid profile (X^2- test adjusted p < 0.01), showing 4 simultaneous  PMID:27693354
- WHI5: null, systematic mutation set, Significantly altered free amino acid profile (X^2- test p < 0.01), showing 1 simultaneous amino aci PMID:27693354
- IES4: null, systematic mutation set, Significantly altered free amino acid profile (X^2- test p < 0.01) PMID:27693354
- UTR1: null, systematic mutation set, Significantly altered free amino acid profile (X^2- test p < 0.01) PMID:27693354
- AIM22: null, systematic mutation set, Significantly altered free amino acid profile (X^2- test adjusted p < 0.01), showing 12 simultaneous PMID:27693354
- SRO7: null, systematic mutation set, Significantly altered free amino acid profile (X^2- test adjusted p < 0.01), showing 2 simultaneous  PMID:27693354
- GOR1: null, systematic mutation set, Significantly altered free amino acid profile (X^2- test p < 0.01) PMID:27693354
- GYP1: null, systematic mutation set, Significantly altered free amino acid profile (X^2- test adjusted p < 0.01), showing 2 simultaneous  PMID:27693354
- SAE3 (Sae3p): null, systematic mutation set, Significantly altered free amino acid profile (X^2- test p < 0.01), showing 1 simultaneous amino aci PMID:27693354
- YOR1: null, systematic mutation set, Significantly altered free amino acid profile (X^2- test p < 0.01), showing 1 simultaneous amino aci PMID:27693354
- YML096W: null, systematic mutation set, Significantly altered free amino acid profile (X^2- test p < 0.01), showing 1 simultaneous amino aci PMID:27693354
- MSF1: null, systematic mutation set, Significantly altered free amino acid profile (X^2- test p < 0.01), showing 1 simultaneous amino aci PMID:27693354
- PBI2: null, systematic mutation set, Significantly altered free amino acid profile (X^2- test p < 0.01) PMID:27693354
- PRM10: null, systematic mutation set, Significantly altered free amino acid profile (X^2- test adjusted p < 0.01), showing 2 simultaneous  PMID:27693354
- YGR069W: null, systematic mutation set, Significantly altered free amino acid profile (X^2- test p < 0.01), showing 1 simultaneous amino aci PMID:27693354
- SPT4: null, systematic mutation set, Significantly altered free amino acid profile (X^2- test adjusted p < 0.01), showing 3 simultaneous  PMID:27693354
- DBF2: null, systematic mutation set, Significantly altered free amino acid profile (X^2- test adjusted p < 0.01), showing 2 simultaneous  PMID:27693354
- SEC72: null, systematic mutation set, Significantly altered free amino acid profile (X^2- test p < 0.01), showing 1 simultaneous amino aci PMID:27693354
- LEO1: null, systematic mutation set, Significantly altered free amino acid profile (X^2- test p < 0.01) PMID:27693354
- FRD1: null, systematic mutation set, Significantly altered free amino acid profile (X^2- test p < 0.01) PMID:27693354
- YCR025C (uncharacterized protein): null, systematic mutation set, Significantly altered free amino acid profile (X^2- test p < 0.01) PMID:27693354
- MRK1: null, systematic mutation set, Significantly altered free amino acid profile (X^2- test adjusted p < 0.01), showing 2 simultaneous  PMID:27693354
- NIT2: null, systematic mutation set, Significantly altered free amino acid profile (X^2- test p < 0.01) PMID:27693354
- BUD21: null, systematic mutation set, Significantly altered free amino acid profile (X^2- test adjusted p < 0.01), showing 4 simultaneous  PMID:27693354
- SOH1: null, systematic mutation set, Significantly altered free amino acid profile (X^2- test adjusted p < 0.01), showing 3 simultaneous  PMID:27693354
- MRPL4: null, systematic mutation set, Significantly altered free amino acid profile (X^2- test p < 0.01), showing 1 simultaneous amino aci PMID:27693354
- HPA3: null, systematic mutation set, Significantly altered free amino acid profile (X^2- test p < 0.01) PMID:27693354
- CDC73 (Cdc73p): null, systematic mutation set, Significantly altered free amino acid profile (X^2- test adjusted p < 0.01), showing 2 simultaneous  PMID:27693354
- HAP5: null, systematic mutation set, Significantly altered free amino acid profile (X^2- test adjusted p < 0.01), showing 4 simultaneous  PMID:27693354
- PEX22: null, systematic mutation set, Significantly altered free amino acid profile (X^2- test adjusted p < 0.01), showing 3 simultaneous  PMID:27693354
- PUN1: null, systematic mutation set, Significantly altered free amino acid profile (X^2- test p < 0.01), showing 1 simultaneous amino aci PMID:27693354
- YDR114C: null, systematic mutation set, Significantly altered free amino acid profile (X^2- test p < 0.01) PMID:27693354
- RPL12A: null, systematic mutation set, Significantly altered free amino acid profile (X^2- test adjusted p < 0.01), showing 4 simultaneous  PMID:27693354
- CAD1: null, systematic mutation set, Significantly altered free amino acid profile (X^2- test p < 0.01) PMID:27693354
- POR1: null, systematic mutation set, Significantly altered free amino acid profile (X^2- test p < 0.01) PMID:27693354
- GRE1: null, systematic mutation set, Significantly altered free amino acid profile (X^2- test p < 0.01) PMID:27693354
- TIR3: null, systematic mutation set, Significantly altered free amino acid profile (X^2- test p < 0.01) PMID:27693354
- ELP6: null, systematic mutation set, Significantly altered free amino acid profile (X^2- test adjusted p < 0.01), showing 4 simultaneous  PMID:27693354
- SCO1 (Cu-binding protein SCO1): null, systematic mutation set, Significantly altered free amino acid profile (X^2- test p < 0.01) PMID:27693354
- EST1: null, systematic mutation set, Significantly altered free amino acid profile (X^2- test adjusted p < 0.01), showing 2 simultaneous  PMID:27693354
- RPL29: null, systematic mutation set, Significantly altered free amino acid profile (X^2- test p < 0.01) PMID:27693354
- OPI8: null, systematic mutation set, Significantly altered free amino acid profile (X^2- test adjusted p < 0.01), showing 2 simultaneous  PMID:27693354
- INA17: null, systematic mutation set, Significantly altered free amino acid profile (X^2- test adjusted p < 0.01), showing 3 simultaneous  PMID:27693354
- STM1 (Stm1p): null, systematic mutation set, Significantly altered free amino acid profile (X^2- test p < 0.01) PMID:27693354
- MLO1 (Mlo1p): null, systematic mutation set, Significantly altered free amino acid profile (X^2- test p < 0.01), showing 1 simultaneous amino aci PMID:27693354
- RVS161: null, systematic mutation set, Significantly altered free amino acid profile (X^2- test adjusted p < 0.01), showing 2 simultaneous  PMID:27693354
- GSF2: null, systematic mutation set, Significantly altered free amino acid profile (X^2- test adjusted p < 0.01), showing 2 simultaneous  PMID:27693354
- SAC7: null, systematic mutation set, Significantly altered free amino acid profile (X^2- test p < 0.01), showing 1 simultaneous amino aci PMID:27693354
- RPS22B: null, systematic mutation set, Significantly altered free amino acid profile (X^2- test p < 0.01) PMID:27693354
- PEX31: null, systematic mutation set, Significantly altered free amino acid profile (X^2- test p < 0.01), showing 1 simultaneous amino aci PMID:27693354
- YNL120C: null, systematic mutation set, Significantly altered free amino acid profile (X^2- test p < 0.01), showing 1 simultaneous amino aci PMID:27693354
- MIT1: null, systematic mutation set, Significantly altered free amino acid profile (X^2- test adjusted p < 0.01), showing 2 simultaneous  PMID:27693354
- PCL1: null, systematic mutation set, Significantly altered free amino acid profile (X^2- test p < 0.01), showing 1 simultaneous amino aci PMID:27693354
- ELC1: null, systematic mutation set, Significantly altered free amino acid profile (X^2- test p < 0.01), showing 1 simultaneous amino aci PMID:27693354
- MGA2: null, systematic mutation set, Significantly altered free amino acid profile (X^2- test p < 0.01), showing 1 simultaneous amino aci PMID:27693354
- ROX3: null, systematic mutation set, Significantly altered free amino acid profile (X^2- test adjusted p < 0.01), showing 2 simultaneous  PMID:27693354
- HUL4 (putative E3 ubiquitin-protein ligase HUL4): null, systematic mutation set, Significantly altered free amino acid profile (X^2- test adjusted p < 0.01), showing 2 simultaneous  PMID:27693354
- NPL3: null, systematic mutation set, Significantly altered free amino acid profile (X^2- test adjusted p < 0.01), showing 4 simultaneous  PMID:27693354
- FDO1: null, systematic mutation set, Significantly altered free amino acid profile (X^2- test adjusted p < 0.01), showing 3 simultaneous  PMID:27693354
- SET3: null, systematic mutation set, Significantly altered free amino acid profile (X^2- test p < 0.01) PMID:27693354
- ETR1 (enoyl-): null, systematic mutation set, Significantly altered free amino acid profile (X^2- test p < 0.01) PMID:27693354
- APP1: null, systematic mutation set, Significantly altered free amino acid profile (X^2- test p < 0.01) PMID:27693354
- LOC1: null, systematic mutation set, Significantly altered free amino acid profile (X^2- test adjusted p < 0.01), showing 7 simultaneous  PMID:27693354
- UBP13: null, systematic mutation set, Significantly altered free amino acid profile (X^2- test adjusted p < 0.01), showing 2 simultaneous  PMID:27693354
- VPS28: null, systematic mutation set, Significantly altered free amino acid profile (X^2- test adjusted p < 0.01), showing 2 simultaneous  PMID:27693354
- RTT106: null, systematic mutation set, Significantly altered free amino acid profile (X^2- test adjusted p < 0.01), showing 2 simultaneous  PMID:27693354
- COQ3: null, systematic mutation set, Significantly altered free amino acid profile (X^2- test p < 0.01) PMID:27693354
- MCK1 (serine/threonine/tyrosine protein kinase MCK1): null, systematic mutation set, Significantly altered free amino acid profile (X^2- test adjusted p < 0.01), showing 3 simultaneous  PMID:27693354
- NUP133: null, systematic mutation set, Significantly altered free amino acid profile (X^2- test adjusted p < 0.01), showing 2 simultaneous  PMID:27693354
- YOL050C: null, systematic mutation set, Significantly altered free amino acid profile (X^2- test adjusted p < 0.01), showing 3 simultaneous  PMID:27693354
- SIS2: null, systematic mutation set, Significantly altered free amino acid profile (X^2- test p < 0.01), showing 1 simultaneous amino aci PMID:27693354
- YDL062W: null, systematic mutation set, Significantly altered free amino acid profile (X^2- test p < 0.01) PMID:27693354
- RPL35A: null, systematic mutation set, Significantly altered free amino acid profile (X^2- test adjusted p < 0.01), showing 2 simultaneous  PMID:27693354
- SWD3: null, systematic mutation set, Significantly altered free amino acid profile (X^2- test adjusted p < 0.01), showing 2 simultaneous  PMID:27693354
- RPS29A: null, systematic mutation set, Significantly altered free amino acid profile (X^2- test p < 0.01), showing 1 simultaneous amino aci PMID:27693354
- YKL096C-B: null, systematic mutation set, Significantly altered free amino acid profile (X^2- test adjusted p < 0.01), showing 2 simultaneous  PMID:27693354
- COX20: null, systematic mutation set, Significantly altered free amino acid profile (X^2- test adjusted p < 0.01), showing 2 simultaneous  PMID:27693354
- HSP12: null, systematic mutation set, Significantly altered free amino acid profile (X^2- test adjusted p < 0.01), showing 4 simultaneous  PMID:27693354
- UBR1: null, systematic mutation set, Significantly altered free amino acid profile (X^2- test p < 0.01) PMID:27693354
- RKM4: null, systematic mutation set, Significantly altered free amino acid profile (X^2- test adjusted p < 0.01), showing 2 simultaneous  PMID:27693354
- YPS7: null, systematic mutation set, Significantly altered free amino acid profile (X^2- test adjusted p < 0.01), showing 2 simultaneous  PMID:27693354
- HPM1: null, systematic mutation set, Significantly altered free amino acid profile (X^2- test p < 0.01), showing 1 simultaneous amino aci PMID:27693354
- UTR4: null, systematic mutation set, Significantly altered free amino acid profile (X^2- test p < 0.01) PMID:27693354
- PCL7: null, systematic mutation set, Significantly altered free amino acid profile (X^2- test p < 0.01), showing 1 simultaneous amino aci PMID:27693354
- RPL20B: null, systematic mutation set, Significantly altered free amino acid profile (X^2- test adjusted p < 0.01), showing 6 simultaneous  PMID:27693354
- CDC10 (septin CDC10): null, systematic mutation set, Significantly altered free amino acid profile (X^2- test p < 0.01) PMID:27693354
- SPT21: null, systematic mutation set, Significantly altered free amino acid profile (X^2- test p < 0.01), showing 1 simultaneous amino aci PMID:27693354
- YDL068W: null, systematic mutation set, Significantly altered free amino acid profile (X^2- test p < 0.01) PMID:27693354
- MRPL27: null, systematic mutation set, Significantly altered free amino acid profile (X^2- test adjusted p < 0.01), showing 3 simultaneous  PMID:27693354
- YOR342C (uncharacterized protein): null, systematic mutation set, Significantly altered free amino acid profile (X^2- test p < 0.01) PMID:27693354
- YML099W-A: null, systematic mutation set, Significantly altered free amino acid profile (X^2- test p < 0.01), showing 1 simultaneous amino aci PMID:27693354
- GTT3: null, systematic mutation set, Significantly altered free amino acid profile (X^2- test p < 0.01) PMID:27693354
- YOR325W: null, systematic mutation set, Significantly altered free amino acid profile (X^2- test adjusted p < 0.01), showing 3 simultaneous  PMID:27693354
- OLA1: null, systematic mutation set, Significantly altered free amino acid profile (X^2- test p < 0.01) PMID:27693354
- YNL109W: null, systematic mutation set, Significantly altered free amino acid profile (X^2- test p < 0.01), showing 1 simultaneous amino aci PMID:27693354
- COG6 (Golgi transport complex subunit COG6): null, systematic mutation set, Significantly altered free amino acid profile (X^2- test p < 0.01), showing 1 simultaneous amino aci PMID:27693354
- ADR1: null, systematic mutation set, Significantly altered free amino acid profile (X^2- test p < 0.01), showing 1 simultaneous amino aci PMID:27693354
- DOT6: null, systematic mutation set, Significantly altered free amino acid profile (X^2- test p < 0.01), showing 1 simultaneous amino aci PMID:27693354
- VPS25: null, systematic mutation set, Significantly altered free amino acid profile (X^2- test p < 0.01), showing 1 simultaneous amino aci PMID:27693354
- MGM101: null, systematic mutation set, Significantly altered free amino acid profile (X^2- test adjusted p < 0.01), showing 4 simultaneous  PMID:27693354
- SGF73: null, systematic mutation set, Significantly altered free amino acid profile (X^2- test adjusted p < 0.01), showing 2 simultaneous  PMID:27693354
- FAB1: null, systematic mutation set, Significantly altered free amino acid profile (X^2- test adjusted p < 0.01), showing 8 simultaneous  PMID:27693354
- SAC1 (phosphatidylinositol-3-phosphatase SAC1): null, systematic mutation set, Significantly altered free amino acid profile (X^2- test adjusted p < 0.01), showing 3 simultaneous  PMID:27693354
- MPA43: null, systematic mutation set, Significantly altered free amino acid profile (X^2- test p < 0.01) PMID:27693354
- HTD2: null, systematic mutation set, Significantly altered free amino acid profile (X^2- test adjusted p < 0.01), showing 10 simultaneous PMID:27693354
- HBN1: null, systematic mutation set, Significantly altered free amino acid profile (X^2- test adjusted p < 0.01), showing 4 simultaneous  PMID:27693354
- TVP18: null, systematic mutation set, Significantly altered free amino acid profile (X^2- test p < 0.01), showing 1 simultaneous amino aci PMID:27693354
- LYS14: null, systematic mutation set, Significantly altered free amino acid profile (X^2- test adjusted p < 0.01), showing 7 simultaneous  PMID:27693354
- CAF120: null, systematic mutation set, Significantly altered free amino acid profile (X^2- test p < 0.01) PMID:27693354
- CKB2: null, systematic mutation set, Significantly altered free amino acid profile (X^2- test adjusted p < 0.01), showing 3 simultaneous  PMID:27693354
- GLO3: null, systematic mutation set, Significantly altered free amino acid profile (X^2- test adjusted p < 0.01), showing 4 simultaneous  PMID:27693354
- MDM10: null, systematic mutation set, Significantly altered free amino acid profile (X^2- test adjusted p < 0.01), showing 10 simultaneous PMID:27693354
- TAL1: null, systematic mutation set, Significantly altered free amino acid profile (X^2- test adjusted p < 0.01), showing 2 simultaneous  PMID:27693354
- AIT1: null, systematic mutation set, Significantly altered free amino acid profile (X^2- test adjusted p < 0.01), showing 3 simultaneous  PMID:27693354
- RSA1: null, systematic mutation set, Significantly altered free amino acid profile (X^2- test adjusted p < 0.01), showing 2 simultaneous  PMID:27693354
- VPS24: null, systematic mutation set, Significantly altered free amino acid profile (X^2- test p < 0.01), showing 1 simultaneous amino aci PMID:27693354
- SOK2: null, systematic mutation set, Significantly altered free amino acid profile (X^2- test p < 0.01), showing 1 simultaneous amino aci PMID:27693354
- CIN8: null, systematic mutation set, Significantly altered free amino acid profile (X^2- test adjusted p < 0.01), showing 2 simultaneous  PMID:27693354
- YPQ1: null, systematic mutation set, Significantly altered free amino acid profile (X^2- test p < 0.01), showing 1 simultaneous amino aci PMID:27693354
- RIC1: null, systematic mutation set, Significantly altered free amino acid profile (X^2- test adjusted p < 0.01), showing 3 simultaneous  PMID:27693354
- RTG3: null, systematic mutation set, Significantly altered free amino acid profile (X^2- test adjusted p < 0.01), showing 3 simultaneous  PMID:27693354
- UBA3: null, systematic mutation set, Significantly altered free amino acid profile (X^2- test adjusted p < 0.01), showing 8 simultaneous  PMID:27693354
- DCC1: null, systematic mutation set, Significantly altered free amino acid profile (X^2- test adjusted p < 0.01), showing 6 simultaneous  PMID:27693354
- NRG2: null, systematic mutation set, Significantly altered free amino acid profile (X^2- test p < 0.01), showing 1 simultaneous amino aci PMID:27693354
- PNT1: null, systematic mutation set, Significantly altered free amino acid profile (X^2- test p < 0.01) PMID:27693354
- VPS30: null, systematic mutation set, Significantly altered free amino acid profile (X^2- test adjusted p < 0.01), showing 2 simultaneous  PMID:27693354
- CTF18 (Ctf18p): null, systematic mutation set, Significantly altered free amino acid profile (X^2- test p < 0.01), showing 1 simultaneous amino aci PMID:27693354
- SEF1: null, systematic mutation set, Significantly altered free amino acid profile (X^2- test adjusted p < 0.01), showing 2 simultaneous  PMID:27693354
- SEC22: null, systematic mutation set, Significantly altered free amino acid profile (X^2- test p < 0.01) PMID:27693354
- KTI12: null, systematic mutation set, Significantly altered free amino acid profile (X^2- test adjusted p < 0.01), showing 2 simultaneous  PMID:27693354
- SIT4: null, systematic mutation set, Significantly altered free amino acid profile (X^2- test adjusted p < 0.01), showing 8 simultaneous  PMID:27693354
- YPQ2: null, systematic mutation set, Significantly altered free amino acid profile (X^2- test p < 0.01), showing 1 simultaneous amino aci PMID:27693354
- COQ8 (protein kinase COQ8): null, systematic mutation set, Significantly altered free amino acid profile (X^2- test p < 0.01) PMID:27693354
- MSH6: null, systematic mutation set, Significantly altered free amino acid profile (X^2- test p < 0.01), showing 1 simultaneous amino aci PMID:27693354
- RPS11A: null, systematic mutation set, Significantly altered free amino acid profile (X^2- test p < 0.01), showing 1 simultaneous amino aci PMID:27693354
- RPL16A: null, systematic mutation set, Significantly altered free amino acid profile (X^2- test adjusted p < 0.01), showing 3 simultaneous  PMID:27693354
- YCL076W: null, systematic mutation set, Significantly altered free amino acid profile (X^2- test p < 0.01), showing 1 simultaneous amino aci PMID:27693354
- YPR003C: null, systematic mutation set, Significantly altered free amino acid profile (X^2- test p < 0.01) PMID:27693354
- ARX1: null, systematic mutation set, Significantly altered free amino acid profile (X^2- test p < 0.01) PMID:27693354
- CRC1: null, systematic mutation set, Significantly altered free amino acid profile (X^2- test p < 0.01) PMID:27693354
- PHM7: null, systematic mutation set, Significantly altered free amino acid profile (X^2- test p < 0.01) PMID:27693354
- TGL5: null, systematic mutation set, Significantly altered free amino acid profile (X^2- test p < 0.01) PMID:27693354
- CSE2: null, systematic mutation set, Significantly altered free amino acid profile (X^2- test adjusted p < 0.01), showing 7 simultaneous  PMID:27693354
- YEL025C: null, systematic mutation set, Significantly altered free amino acid profile (X^2- test p < 0.01), showing 1 simultaneous amino aci PMID:27693354
- POT1: null, systematic mutation set, Significantly altered free amino acid profile (X^2- test p < 0.01) PMID:27693354
- APA2: null, systematic mutation set, Significantly altered free amino acid profile (X^2- test p < 0.01) PMID:27693354
- CCW12: null, systematic mutation set, Significantly altered free amino acid profile (X^2- test p < 0.01) PMID:27693354
- SIC1: null, systematic mutation set, Significantly altered free amino acid profile (X^2- test adjusted p < 0.01), showing 5 simultaneous  PMID:27693354

Parent terms: is a chemical compound accumulation: abnormal
